Relations of Homo sapiens SERTAD4 in MSigDB transcription factor motif sets, through Pathway Commons

SERTAD4 has its expression controlled by ALX1; ATP12A; CDX2; CEBPA; CEBPB; CEBPG; FOXF2; FOXO1; FOXQ1; GATA1; GFI1; HAND1; HLF; HNF1A; HNF4A; LEF1; LHX3; MAFG; MECOM; NFE2L1; PAX4; PAX6; POU1F1; POU2F1; RXRA.
SERTAD4 has its expression controlled by SRF; TAL1; TCF3; TCF4; TRAF4; VSX1; ZEB1; ZHX2.